GO term: dATP binding
Species: Escherichia coli K-12
Database: Gene Ontology annotations
Description: Binding to dATP, deoxyadenosine triphosphate.
Identifier: GO:0032564
Parent terms: is a adenyl deoxyribonucleotide binding; is a anion binding
Aspect: molecular function
Evidence codes: IDA direct assay

Genes annotated directly (1):
- nrdD (anaerobic ribonucleoside-triphosphate reductase): enables, IDA PMID:7929317
